GO term: ventricular cardiac muscle tissue morphogenesis
Species: Homo sapiens
Database: Gene Ontology annotations
Description: The process in which the anatomical structures of cardiac ventricle muscle is generated and organized.
Identifier: GO:0055010
Synonyms: cardiac ventricle muscle morphogenesis; ventricular heart muscle morphogenesis
Parent terms: is a cardiac muscle tissue morphogenesis; part of cardiac ventricle morphogenesis; part of ventricular cardiac muscle tissue development
Child terms with annotated genes: left ventricular cardiac muscle tissue morphogenesis (3); right ventricular cardiac muscle tissue morphogenesis (2); ventricular trabecula myocardium morphogenesis (10); ventricular compact myocardium morphogenesis (7)
Aspect: biological process
Evidence codes: IBA biological aspect of ancestor; IEA electronic annotation; IMP mutant phenotype; ISS sequence or structural similarity

Genes annotated directly (15):
- TNNT2 (troponin T2, cardiac type): involved in, IMP PMID:16754800
- HAND1 (heart and neural crest derivatives expressed 1): involved in, IMP PMID:18276607
- TNNC1 (troponin C1, slow skeletal and cardiac type): involved in, IMP PMID:15542288
- FKBP1A (FKBP prolyl isomerase 1A): involved in, ISS
- FGFR2 (fibroblast growth factor receptor 2): involved in, ISS
- MYL2 (myosin light chain 2): involved in, IMP PMID:8673105
- TNNI3 (troponin I3, cardiac type): involved in, IMP PMID:11815426; IMP PMID:16754800
- PKP2 (plakophilin 2): involved in, IMP PMID:22889254
- MYL3 (myosin light chain 3): involved in, IMP PMID:16754800; IMP PMID:8673105
- MYBPC3 (myosin binding protein C3): involved in, IMP PMID:11815426; IMP PMID:16754800; IBA
- MYH7 (myosin heavy chain 7): involved in, IMP PMID:15856146; IMP PMID:16754800
- BMP10 (bone morphogenetic protein 10): involved in, IEA; ISS PMID:10072785
- TGFBR3 (transforming growth factor beta receptor 3): involved in, ISS
- MYH6 (myosin heavy chain 6): involved in, IMP PMID:11815426; IMP PMID:15998695
- TPM1 (tropomyosin 1): involved in, IMP PMID:11136687

Genes annotated directly: involved in, ISS; IEA (4):
- ISL1 (ISL LIM homeobox 1)
- PROX1 (prospero homeobox 1)
- TGFB1 (transforming growth factor beta 1)
- SMAD7 (SMAD family member 7)

Further genes annotated to more specific terms (19):
- BMPR1A (bone morphogenetic protein receptor type 1A)
- DLL4 (delta like canonical Notch ligand 4)
- DSP (desmoplakin)
- EDNRA (endothelin receptor type A)
- ENG (endoglin)
- FOXH1 (forkhead box H1)
- LRP2 (LDL receptor related protein 2)
- MED1 (mediator complex subunit 1)
- NKX2-5 (NK2 homeobox 5)
- NOG (noggin)
- NOTCH1 (notch receptor 1)
- NRG1 (neuregulin 1)
- POU4F1 (POU class 4 homeobox 1)
- RBPJ (recombination signal binding protein for immunoglobulin kappa J region)
- RYR2 (ryanodine receptor 2)
- SMAD4 (SMAD family member 4)
- TGFB2 (transforming growth factor beta 2)
- TGFBR1 (transforming growth factor beta receptor 1)
- ZFPM2 (zinc finger protein, FOG family member 2)
